# lambda

Organism: Homo sapiens
Source: Harmonizome dataset GeneRIF Biological Term Annotations
Set type: biological term
Association: gene-biological term associations from literature-supported statements describing functions of genes
Measurement: association by literature curation

Genes (33):
IGLC1, NHEJ1, VPREB3, EGF, TP53, IGLV@, POLL, IFNL1, IGLC3, RPA1, MMP2, IFNL3, IGKV@, IGH, CD5, IFNL2, POLB, CCND2, IGKC, BTK, PRKCI, IRAK4, POLE, POLDIP2, PCNA,
IGLC2, IGK, UNC93B1, MUTYH, PRKCZ, SDC1, HUWE1, IGL
